perineurium
Homo sapiens, Harmonizome dataset TISSUES Text-mining Tissue Protein Expression Evidence Scores

The connective-tissue sheath that surrounds a bundle of nerve fibers. (BRENDA Tissue and Enzyme Source Ontology, BTO_0003153)

Set type: tissue
Association: protein-tissue associations from automated text-mining of biomedical literature
Measurement: association by text-mining

Genes (122):
CLDN1 CLDN7 SLC2A1 NF1 B3GAT1 CD34 NGFR NF2 TAP1 LAMA4 MPZ CLDN5 LAMB2 GAN NGF OCLN ENO2 FN1 TNC CNTNAP1 DHH LAMC1 ZNF354B S100P TJP1
FBN3 ALB MAG EDA MBP CLDN19 POU3F1 PLXDC1 NCAM1 MARCHF7 OLIG3 COL4A1 CD68 CDH5 IK ANPEP GJB6 RFXANK DTNB LAMA1 DAB2IP MIB1 DPP4 EBF2 PRX
FBN2 DMD GJA1 ADGRG6 IFT122 VCL CST7 CDK20 GJA3 NPS LAMA2 CTNNA2 CNP NLN GSN ZMYND10 CLDN3 MARVELD2 CLEC3A GFAP S100A9 AGER FTL NTRK3 CLEC2B
FTH1 CLEC10A ELAVL1 HHIP GAL3ST1 TLE1 GJB1 ERBB3 SOX10 PTCH2 TTR DYNLRB1 TNXB KCNC4 NID1 CALCA GJB2 FBLN2 ANXA3 DSP TNXA TSN FBN1 ATP5PO TCEA1
CD79A NIN ADAM17 NRAS NTRK2 FBLN1 HBA1 HBA2 CALD1 TERF2 A4GALT DNAH8 SEMA3F CAV1 PIK3CA NRG1 MCM8 KRAS NAGA MMP2 NTRK1 DHRS9
